Mpp4, Lung
Mus musculus, singleCellBase

Papers: BCG Educates Hematopoietic Stem Cells to Generate Protective Innate Immunity against Tuberculosis
Tissue: Lung

Markers, PMID 29328912 (4):
Cd34, Cd48, Flt3, LKS
